decreased ventromedial hypothalamic nucleus size
Mus musculus, Mouse Genome Informatics, Mammalian Phenotype annotations of single-gene genotypes

decrease in the size of the ventromedial hypothalamic nucleus

Identifier: MP:0020558
Synonyms: decreased ventromedial nucleus of hypothalamus size; reduced ventromedial hypothalamic nucleus size; small ventromedial hypothalamic nucleus
Parent terms: is a abnormal ventromedial hypothalamic nucleus size

Genes whose perturbation gives this phenotype (2):
- Nr5a1 (nuclear receptor subfamily 5, group A, member 1): Nr5a1<tm1Enl>/Nr5a1<tm1Enl> PMID:8563022
- Nkx2-1 (NK2 homeobox 1): Nkx2-1<tm1Shk>/Nkx2-1<tm1Shk> PMID:8557195
